# TG(14:1(9Z)/22:4(7Z,10Z,13Z,16Z)/22:4(7Z,10Z,13Z,16Z))

Organism: Homo sapiens
Source: Harmonizome dataset HMDB Metabolites of Enzymes
Set type: metabolite
Association: protein-metabolite associations by manual literature curation
Measurement: association by literature curation

Genes (34):
PNPLA3, P4HB, MOGAT2, LIPF, CETP, PNPLA4, LIPE, LIPG, LPL, CPT1B, CES1, MGLL, SLC27A1, DGAT1, MTTP, PLB1, MOGAT1, CEL, LIPC, LIPA, APOA4, APOB, APOE, PNLIPRP2, PNLIPRP1,
PNLIP, APOC3, DGAT2, CPT2, APOA5, CPT1A, CD36, APOA1, MOGAT3

Link: http://www.hmdb.ca/metabolites/HMDB48221
